microRNA set: AC092171.4
Species: Homo sapiens
Database: miEAA, NPInter precursor

microRNAs (3):
hsa-mir-181c hsa-mir-181d hsa-mir-6807
